Gene list: NCIH1944 LUNG
Species: Homo sapiens
Database: Enrichr library Cancer Cell Line Encyclopedia
Set type: genes highly expressed in a cancer cell line relative to other lines
Resource: https://portals.broadinstitute.org/ccle/home

Genes (184):
AHCYL2, NPY5R, GYS2, SEC14L3, ZBTB41, SEC14L4, LOC100505828, ZC3H12A, KIAA0319, NPY1R, TDO2, CYP39A1, SLC35C1, UGT2B4, CDK5RAP2, SVEP1, CATSPERB, RARB, F5, HAL, UGT2A3, NRG4, FGL1, PCDH10, ADH4,
LBP, RIDA, DGKG, SAMD11, CPLX2, KRT83, SLC23A1, TNIP3, SEC16B, DSTNP2, CPS1-IT1, EID3, CISD2, KYNU, SLC8B1, CLTC-IT1, AGFG1, TREML4, NBN, TRPC3, SACK1A, CYP1B1-AS1, SFTPD, FGA, ANXA10,
PDE4D, USH1C, SIK1, SLC5A9, GLP2R, ADH1C, SPX, ATP9B, RSPO3, SLC17A3, C4BPA, NR1H4, SLC51B, KCNJ16, MIA2, ZNF300P1, RIT1, MUC5B, TM4SF20, LOC100506870, SLCO1B1, FZD10, CAMP, FAM133A, LIMD1,
PAQR5, NSUN3, PECR, NCCRP1, SDSL, GSTA1, SLCO6A1, DACT2, IGFBP1, CFI, SLC22A3, COX7B2, BCO1, NR0B1, S100A8, RBP4, UGT3A1, SDS, FGG, TAT, LRRK2, RAET1E, GDPD3, S100A9, F2RL2,
RAB9A, XK, NMRAL2P, RGS22, RDH12, TBK1, TINAG, BMP5, TDRD6, EFHB, RHOV, EGF, FGB, ZFR, CPB2, MSRB1, RAB10, LITATS1, CFHR2, JAKMIP3, CAPS2, ANGPTL1, C5AR1, KLRA1P, LINC00470,
TREML3P, FLJ45513, LGSN, LOC284561, DEFB129, CXCL5, RNF217, MOGAT1, CFAP221, GBA3, MTNR1A, ABCC2, FILIP1, LINC00308, PLIN1, GCKR, LCN12, NOSTRIN, S100A12, AKR1C4, ADH6, PDE3A, RASGEF1A, LINC00473, DRD5,
SNHG28, SLC25A2, GLTPD2, PRIMA1, PTP4A1, FZD10-AS1, CPS1, DEFB1, CYP24A1, TDP2, C1S, CRB1, LOC100505985, TM4SF4, CDH17, CARD14, TRIM31, ACMSD, INSL4, KNG1, HHIPL2, GSR, GABRG1, HYAL1, CEP20,
CCNA1, C11orf86, SMAD2, UNKL, OSGIN2, MYOM3, SERPINB11, HECW1, HPD
